Organism: Homo sapiens
Source: ChEA3 tissue library, upper GI
Content: genes co-expressed with the factor in samples of this tissue

Co-expressed genes (300):
P2RY2, CDH16, CLIC3, GUCY2D, DUX4L26, HLA-G, HOXB1, DOCK11P1, CH17-39B16.2, ABCF2P1, GS1-124K5.10, RP11-177C12.1, AC009506.2, HMGN1P36, FUNDC2P2, XXBAC-BPG111L9.8, CENPCP1, CLCP2, DENND10P1, PTGES3P1, AC003682.17, MTND5P2, RP11-1166P10.8, UBE2D3P2, RP11-302F12.1,
RPSAP55, LTB4R, RP1-317E23.6, RP4-581O6.1, MTND2P8, AC010646.3, AC003002.4, RP11-511H9.3, CTBP2P8, CYP2D6, U91328.2, HACD1, RP5-890O15.3, RP11-311D14.1, HRNR, GDF7, FAT2, ADGRE4P, RARG, EVX2, TEPSIN, UCK2, AC093106.4, SLC13A2, ACAP3,
ALDH4A1, RAB38, C6orf132, IRF3, C22orf23, RP1-199J3.5, LCE3E, GLTPD2, FGFR3, RP4-576H24.2, CTC-281F24.5, MAP3K9, TMEM154, MYBPC3, ZNF812P, RASAL1, MSNP1, PLEKHM1, SMURF2, SACK1F, NHLH2, SLFNL1, EHF, KLK5, SLC22A23,
FAM197Y9, ARAP1, AL590235.1, AC093698.1, KHDC1, UBE2J2, EPHA1, PPARGC1B, SLC7A1, SH2D5, H2BC17, N4BP3, TRPM2, H2AC17, GOLGA6L17P, PRMT3, CTD-2287O16.1, NIPAL3, GSDMC, CYP4F11, CTC-425K20.1, HS3ST3A1, SHC3, GRB7, SUSD4,
CDHR1, XDH, AF131216.1, CEMIP, SOCS7, DMBX1, TTLL11, NECTIN1, STIM1, PITX1, NKX2-8, DNAJB12, PDXK, ERBB2, RPL12P4, SH3TC2, NMRK1, ARHGEF4, WDR37, CYP4F22, SNX31, SERINC4, C15orf62, EXTL3, RP11-603J24.9,
RNF31, CRB2, HS6ST1P1, CEACAM1, GPR157, FBXW4P1, SACK1B, SBF1, CUL9, SLC9A8, DDX53, ZNF831, ENO1P4, USP31, RAC2, STN1, RP11-529H20.3, EPHA2, RP11-490H24.5, ITPKC, KRT24, IGLV7-43, RECQL4, CD2, PLA2G4B,
ZNF219, DDHD2, ZNF483, RPS27P15, GATB, ACTL10, H2AC11, PROM2, AP3B2, CERS3, RP11-872D17.8, EEF1A1P33, HMG20B, TRAF3IP3, SLX4, RP11-39C10.1, TRAF7, SGPL1, ATP6V0A4, CELSR1, ZPR1, H3C8, SDR42E1, USP18, MUC4,
ACCS, SETP5, IFFO2, H2AC16, RASGRP4, UNC5B, SNURF, ADCY3, CEP63, VDR, PPIAP22, PKP1, PRRG2, GNE, PTK6, IGHV1-2, AC010522.1, ZNF320, NDST1, GALE, IGHG4, CELSR2, CA12, GNA15, SEMA3F,
IGHV1-3, NCCRP1, CYSRT1, STX16-NPEPL1, IGKV3D-15, EML3, TAS1R3, LYPD3, ESRP2, TATDN2, BST1, DENND2C, FASTK, KLHDC7A, ZNF728, GFRAL, RP11-561C5.4, TGM1, RPL7P21, ZBTB7B, NELFB, TFCP2L1, CLDN17, AC007318.5, PRKX,
BRMS1L, KLK8, C20orf204, NOTCH3, NUP42, SYTL1, IKBKE, RP11-529A4.7, TOM1, PPP1R14BP3, ADCY7, TRIM29, DSC3, UST, TIAM1, RP11-234B24.6, GRHL1, FZD10, ING5, EEF1A1P6, TOP6BL, DOC2B, ZNF213, H2AC12, GRAMD4,
TNFRSF25, ZBTB7C, EHD3, IL2RB, HNRNPA3P6, SNX30, A4GALT, TMEM79, AQP3, KCNC3, NPM1P14, KRT15, PKP3, CTC-454I21.3, CAMSAP3, H2AC14, BRME1, PPP1R13L, SPTBN5, BDH1, FHIP1A, RTCA, PZP, NCR3LG1, GJB2,
CAMSAP1, C19orf48P, DNAJC5, SEC14L5, MAPK13, NIBAN2, DENND1B, SLC36A2, LSS, EDEM1, CYB561D1, JAM3, KIAA0825, SPRR2E, HOXB8, TMEM219, ADAMTS2, PGD, ZBTB7A, H3-7, TSPAN14, SNX33, TMEM45B, RP4-613B23.5, AC009362.2

Transcription factor: HES2 (hes family bHLH transcription factor 2)
